# MALME3M SKIN

Organism: Homo sapiens
Source: Enrichr library Cancer Cell Line Encyclopedia
Set type: genes highly expressed in a cancer cell line relative to other lines
Resource: https://portals.broadinstitute.org/ccle/home

Genes (228):
SCUBE2, PLBD2, PRELP, ST8SIA1, HMG20B, LOC100505592, LINC00479, KCP, NPR1, EGR3, TRIM51, EN2, CHL1-AS2, NDE1, ISM1, SEPTIN4, PLEKHA4, GLB1L, ST6GALNAC3, BCAN, NSG1, MLANA, ACP5, ABCD1, ITPKB,
RXRG, REM1, CMTM5, HSD3B2, NR4A3, CHL1, IL17B, PPP1R1A, LOC100128640, GPR143, CIAO1, PLXNC1, TRIM63, ZDHHC19, PGF, MAD1L1, SDC3, MC1R, LRGUK, SFTPC, GJB1, FAM167B, APOE, RASD2, SLC45A2,
PLP1, EXTL1, CDH19, AQP1, PMP2, CSPG4, RENBP, TNFSF12, TRPV4, RDH8, CYP27A1, CNP, CAPS, KCTD7, LDB3, PLA1A, DLL3, LGI3, SEMA3B, HCCAT5, SEMA6D, WFDC1, DNAH9, FYCO1, CYTL1,
NGFR, FGL2, MMP14, KIAA0930, CTNS, SOX8, FGFBP2, CD68, TYR, EDNRB, TMEM229B, VAC14, HCG4, RAB7A, S100A1, TEKT5, ECRG4, LOC100506115, ASPA, BCL2A1, GAS7, LOC100190939, OCA2, LGI4, HSD17B1,
ARSI, CAPN3, TAFA5, HSPA6, GMPR, CNIH3, TBC1D16, MMP8, DAAM2, HCG22, FXYD7, TRBV24-1, MTMR9LP, FMN1, SFRP5, PLEKHO2, SLC35F1, ITGA9, LOC100507477, GPRC5B, ADCY2, GPR161, ATP6V0D2, TRPV2, APOD,
PTPRZ1, BIRC7, FOXD3, TDRD3, BEST1, ITGB3, KCNH1, NFATC2, LURAP1, OMG, CYGB, TCN1, LINC00518, TTYH2, ENTHD1, GAPDHS, SHISA4, FAM20A, GYG2, TSPAN10, LINGO1, DNASE2B, FCER1G, SCML4, SOX10,
IGSF11, PPY, IGSF3, C1QTNF3, WDR91, ABCB5, MPZ, A2M, CDK2, LOC641518, ITGA7, SCN1B, S100B, CPA2, SHC4, CPN1, DMTN, DSTYK, LINC00520, LOC100505498, CADM4, CITED1, ETNPPL, TMEM163, SGCD,
PAEP, SNCA, RAMP1, PMEL, CARD14, SLC7A4, LOC144571, IGSF8, XYLB, NR4A1, LYST, ROPN1, ANKRD7, FLJ16779, FARP2, ABCG5, ITIH5, PLXNB3, MMP17, MFSD12, MITF, TRPM1, UCN2, VGF, NAGLU,
ANGPTL2, HAPLN3, KCTD5, MLIP, C10orf90, AMDHD2, RHOJ, LRRK2, FBXO7, VPS18, RAMP2, SPACA3, COL11A1, IBSP, DCT, SEMA7A, CCR1, SLC16A6, LOC100507194, MUC7, SEMA4C, SLC27A3, KRT27, FXYD1, GPM6B,
ATP6V0C, DIRAS3, KCNAB1
